# glutamate degradation to 2-oxoglutarate

Organism: Saccharomyces cerevisiae
Source: YeastCyc, ConsensusPathDB

Genes (1):
GDH2
